Gene set: GOBP_INTRACELLULAR_PH_ELEVATION
Species: Homo sapiens
Database: MSigDB 2026.2.Hs, GO biological process
Description: intracellular pH elevation
Exact source: GO:0051454

Members (8):
- SLC26A3 (solute carrier family 26 member 3)
- CFTR (CF transmembrane conductance regulator)
- SLC7A11 (solute carrier family 7 member 11)
- OCA2 (OCA2 melanosomal transmembrane protein)
- SLC26A6 (solute carrier family 26 member 6)
- TMEM175 (transmembrane protein 175)
- SLC45A2 (solute carrier family 45 member 2)
- CLN3 (CLN3 lysosomal/endosomal transmembrane protein, battenin)
